# phases

Organism: Homo sapiens
Source: Harmonizome dataset GeneRIF Biological Term Annotations
Set type: biological term
Association: gene-biological term associations from literature-supported statements describing functions of genes
Measurement: association by literature curation

Genes (200):
RPSA, COMT, F3, CXCR2, KCNE2, HBA1, ATM, ANGPT2, PGR, IFNB1, INS, BCL2, CASP9, NUMB, TNFSF10, MMP10, KCNE1, CAPRIN1, SELL, CDK2, CXCR3, RPS6KB2, CDC7, SYK, PTGS2,
TP63, CYP19A1, KCNH2, INHBB, TLR7, E2F1, BLNK, HTR1B, G3BP1, MET, BRCA1, KIF2C, VEGFA, SH3KBP1, CSTB, H1-5, ELAVL1, IL13RA2, NOTCH1, SRR, CXCL8, ICAM2, FN1, BIRC5, KISS1,
BCAP31, WFDC2, ADA, MAPK9, IGF1, TJP1, IL2, CCR2, MAPT, RXFP1, ARC, BRCA2, LAMP1, SPINK1, ZPR1, RAD17, ABCB1, PIK3CA, IDH2, CSF3R, POLM, IFNA1, GH1, RBBP8, CXCR1,
IDH1, PRKN, CD207, SNRPA, NRG1, GP6, BDNF, GTF2I, RHOG, S100A7, PLK1, CDK4, ADAR, FASLG, LEP, ITGB7, VCAM1, CDKN1A, EGR1, PRKCB, CCR6, IKBKG, AHI1, CDC6, HBB,
CXCL9, SPDYC, HDAC1, SELP, ADIPOQ, F12, SCN5A, MDM4, CDKL3, LTF, ERBB2, DBF4B, AREG, STIL, CAMP, DNMT3A, TP53, IL10, KCNA4, TFR2, CTSD, SIGLEC1, CREB1, TEK, IL11,
TNF, PTEN, RB1, RASSF1, CRP, MIR17, VTN, ABCC1, IL12A, HNRNPD, TNFRSF6B, JUNB, CDK1, IL7, PRKCA, TRPV6, PTPN22, SQSTM1, GSTP1, MMP9, ADCYAP1, IRF1, MYBL2, KLF6, CCNI,
FCGR2A, CCND1, CXCR6, CRYBB1, ABL1, TMSB10, CCR5, GRPR, ARF6, MIR326, CRYGD, CYP3A4, GCG, CSE1L, BCL9L, SLC6A4, FOXM1, MDM2, TGFA, JUN, AKT3, TRIM66, F2R, HSD17B2, MAPK8,
CD58, HLA-G, KIN, ITGB3, RUNX2, LAMP2, APP, RIPK1, KCNQ1, SIRT1, RARRES2, KIF2B, GSK3B, CDC25A, MDK, CXCR4, C5AR1, MMP7, ATP2B1, ICAM1, IL18, PLCB1, XRCC2, POLL, TGFB1
